Organism: Sus scrofa
Source: Gene Ontology annotations
Aspect: biological process
Evidence codes: IMP mutant phenotype

Genes annotated directly (2):
- NPY (neuropeptide Y): involved in, IMP (occurs in islet of Langerhans) PMID:8837218
- GAL (galanin and GMAP prepropeptide): involved in, IMP (occurs in islet of Langerhans) PMID:8837218

GO term: negative regulation of somatostatin secretion
Any process that decreases the rate, frequency, extent of the regulated release of somatostatin from secretory granules in the D cells of the pancreas.
Identifier: GO:0090275
Parent terms: is a regulation of somatostatin secretion; is a negative regulation of peptide hormone secretion
Regulates: negatively regulates somatostatin secretion
